Organism: Rattus norvegicus
Source: Gene Ontology annotations
Aspect: molecular function
Evidence codes: IEA electronic annotation; ISO sequence orthology

Genes annotated directly (1):
- Alg3 (ALG3, alpha-1,3- mannosyltransferase): enables, IEA; ISO

GO term: dol-P-Man:Man(5)GlcNAc(2)-PP-Dol alpha-1,3-mannosyltransferase activity
Catalysis of the reaction: an alpha-D-Man-(1->2)-alpha-D-Man-(1->2)-alpha-D-Man-(1->3)-[alpha-D-Man-(1->6)]-beta-D-Man-(1->4)-beta-D-GlcNAc-(1->4)-alpha-D-GlcNAc-diphospho-di-trans,poly-cis-dolichol + a di-trans,poly-cis-dolichyl beta-D-mannosyl phosphate = an alpha-D-Man-(1->2)-alpha-D-Man-(1->2)-alpha-D-Man-(1->3)-[alpha-D-Man-(1->3)-alpha-D-Man-(1->6)]-beta-D-Man-(1->4)-beta-D-GlcNAc-(1->4)-alpha-D-GlcNAc-diphospho-di-trans,poly-cis-dolichol + a di-trans,poly-cis-dolichyl phosphate + H+.
Identifier: GO:0052925
Parent terms: is a alpha-1,3-mannosyltransferase activity; is a GlcNAc(2)-PP-Dol mannosyltransferase activity
